transsulfuration
Xenopus tropicalis, Gene Ontology annotations

The interconversion of homocysteine and cysteine via cystathionine. In contrast with enteric bacteria and mammals, Saccharomyces cerevisiae has two transsulfuration pathways employing two separate sets of enzymes.

Identifier: GO:0019346
Synonyms: transsulphuration
Parent terms: is a homocysteine metabolic process; is a proteinogenic amino acid metabolic process
Aspect: biological process
Evidence codes: IBA biological aspect of ancestor; IEA electronic annotation

Genes annotated directly (1):
- cth (cystathionine gamma-lyase): acts upstream of or within, IEA | involved in, IBA
